Organism: Xenopus tropicalis
Source: Alliance of Genome Resources disease annotations
Evidence codes: IEA electronic annotation

Associated genes (1):
- gjb3 (gap junction protein beta 3): implicated via orthology, IEA based on GJB3 (Hsa)

Disease: erythrokeratodermia variabilis et progressiva 1
An erythrokeratodermia variabilis that has material basis in heterozygous, homozygous, or compound heterozygous mutation in GJB3 on 1p34.3.
Identifier: DOID:0111195
Synonyms: EKVP1
Parent terms: is a erythrokeratodermia variabilis; is a autosomal dominant disease; is a autosomal recessive disease
